Organism: Homo sapiens
Source: singleCellBase
Tissue: Nose

Markers, PMID 33361824 (3):
H4C3, HMGB2, STMN1

Cell type: Natural killer T (NKT) cells, Nose
Subtypes: P-Natural killer T (NKT) cells
Papers: Hypertension delays viral clearance and exacerbates airway hyperinflammation in patients with COVID-21
